# Ganglioside GM2 (d18:0/22:0)

Organism: Homo sapiens
Source: Harmonizome dataset HMDB Metabolites of Enzymes
Set type: metabolite
Association: protein-metabolite associations by manual literature curation
Measurement: association by literature curation

Genes (44):
CD1B, PIGF, LBP, B3GALT5, PIGS, NPC2, PIGB, PIGO, PIGU, PIGQ, GM2A, PLEKHA8P1, B3GNT5, PIGN, CD1A, B4GALNT1, GBA2, PIGC, GLTP, PIGV, PIGP, PLEKHA8, GPAA1, ST3GAL5, GLTPD2,
CD1D, PIGG, CD1E, B3GALT4, PIGX, PIGW, PIGT, CPTP, NEU3, PIGY, PIGH, GBGT1, PIGM, PIGK, PIGA, ST8SIA1, PIGL, CD1C, PIGZ

Link: http://www.hmdb.ca/metabolites/HMDB11901
